Organism: Rattus norvegicus
Source: Rat Genome Database Pathway Ontology annotations
Evidence codes: ISO sequence orthology

Genes annotated directly: ISO from SMPDB (11):
Atp4a, Atp4b, Ca1, Cckbr, Chrm3, Clic2, Gast, Hrh2, Slc26a3, Sst, Sstr4

Pathway: pirenzepine pharmacodynamics pathway
The pathway of pirenzepine-target interaction and of the biochemical or physiological responses to drug.  Genetic variations can cause differences in the response of the organism to the drug.
Identifier: PW:0001884
Parent terms: is a pirenzepine drug pathway
